# Potassium channel, voltage dependent, Kv

Organism: Homo sapiens
Source: Harmonizome dataset InterPro Predicted Protein Domain Annotations
Set type: protein domain
Association: protein-protein domain associations by sequence similarity to domain signatures
Measurement: association by computational motif search

Genes (27):
- KCNA1 (potassium voltage-gated channel subfamily A member 1)
- KCNA10 (potassium voltage-gated channel subfamily A member 10)
- KCNA2 (potassium voltage-gated channel subfamily A member 2)
- KCNA3 (potassium voltage-gated channel subfamily A member 3)
- KCNA4 (potassium voltage-gated channel subfamily A member 4)
- KCNA5 (potassium voltage-gated channel subfamily A member 5)
- KCNA6 (potassium voltage-gated channel subfamily A member 6)
- KCNA7 (potassium voltage-gated channel subfamily A member 7)
- KCNB1 (potassium voltage-gated channel subfamily B member 1)
- KCNB2 (potassium voltage-gated channel subfamily B member 2)
- KCNC1 (potassium voltage-gated channel subfamily C member 1)
- KCNC2 (potassium voltage-gated channel subfamily C member 2)
- KCNC3 (potassium voltage-gated channel subfamily C member 3)
- KCNC4 (potassium voltage-gated channel subfamily C member 4)
- KCND1 (potassium voltage-gated channel subfamily D member 1)
- KCND2 (potassium voltage-gated channel subfamily D member 2)
- KCND3 (potassium voltage-gated channel subfamily D member 3)
- KCNF1 (potassium voltage-gated channel modifier subfamily F member 1)
- KCNG1 (potassium voltage-gated channel modifier subfamily G member 1)
- KCNG2 (potassium voltage-gated channel modifier subfamily G member 2)
- KCNG3 (potassium voltage-gated channel modifier subfamily G member 3)
- KCNG4 (potassium voltage-gated channel modifier subfamily G member 4)
- KCNS1 (potassium voltage-gated channel modifier subfamily S member 1)
- KCNS2 (potassium voltage-gated channel modifier subfamily S member 2)
- KCNS3 (potassium voltage-gated channel modifier subfamily S member 3)
- KCNV1 (potassium voltage-gated channel modifier subfamily V member 1)
- KCNV2 (potassium voltage-gated channel modifier subfamily V member 2)

Link: https://www.ebi.ac.uk/interpro/entry/IPR003968
